Disease: syphilis
Species: Danio rerio
Database: Alliance of Genome Resources disease annotations
Description: A primary bacterial infectious disease that is a sexually transmitted systemic disease, has material basis in Treponema pallidum subsp pallidum, which is transmitted by sexual contact, transmitted by blood product transfusion, transmitted by congenital method from mother to fetus or transmitted by contact with infectious lesions. If left untreated, produces chancres, rashes, and systemic lesions in a clinical course with three stages continued over many years.
Identifier: DOID:4166
Synonyms: chancre; chancres; great pox; syphilitic chancre
Parent terms: is a primary bacterial infectious disease; is a Treponemal Infections; is a Bacterial Sexually Transmitted Diseases
Evidence codes: IEA electronic annotation

Associated genes (9):
- ccr11.1 (chemokine (C-C motif) receptor 11.1): marker via orthology, IEA based on CCR5 (Hsa)
- ccr2 (C-C motif chemokine receptor 2): marker via orthology, IEA based on CCR5 (Hsa)
- cxcl8a (C-X-C motif chemokine ligand 8a): marker via orthology, IEA based on CXCL8 (Hsa)
- cxcl8b.1 (C-X-C motif chemokine ligand 8b, tandem duplicate 1): marker via orthology, IEA based on CXCL8 (Hsa)
- cxcl8b.3 (C-X-C motif chemokine ligand 8b, tandem duplicate 3): marker via orthology, IEA based on CXCL8 (Hsa)
- foxp3a (forkhead box P3a): marker via orthology, IEA based on FOXP3 (Hsa)
- foxp3b (forkhead box P3b): marker via orthology, IEA based on FOXP3 (Hsa)
- nefla (neurofilament light chain a): marker via orthology, IEA based on NEFL (Hsa)
- neflb (neurofilament light chain b): marker via orthology, IEA based on NEFL (Hsa)
